TG(24:1(15Z)/22:4(7Z,10Z,13Z,16Z)/22:4(7Z,10Z,13Z,16Z))
Homo sapiens, Harmonizome dataset HMDB Metabolites of Enzymes

Link: http://www.hmdb.ca/metabolites/HMDB52260
Set type: metabolite
Association: protein-metabolite associations by manual literature curation
Measurement: association by literature curation

Genes (34):
APOA1, APOA4, APOA5, APOB, APOC3, APOE, CD36, CEL, CES1, CETP, CPT1A, CPT1B, CPT2, DGAT1, DGAT2, LIPA, LIPC, LIPE, LIPF, LIPG, LPL, MGLL, MOGAT1, MOGAT2, MOGAT3,
MTTP, P4HB, PLB1, PNLIP, PNLIPRP1, PNLIPRP2, PNPLA3, PNPLA4, SLC27A1
